GOCC_SYMBIONT_CELL_SURFACE
Mus musculus, MSigDB 2026.2.Mm, GO cellular component

symbiont cell surface

Exact source: GO:0106139

Members (23):
Mbl2, Gbp2b, Gzmk, Cfhr4, Cfb, C1rb, Masp1, C1qa, C4a, C1ra, C1qc, C1qb, Fcna, C2, Gbp5, C1s2, Fcnb, C4b, C1s1, C3, Gbp2, Masp2, Cfh
